Organism: Mus musculus
Source: miEAA, miRTarBase mature

microRNAs (3):
mmu-miR-541-5p, mmu-miR-19b-3p, mmu-miR-9-5p

microRNA set: Gnai1
